GO term: interleukin-23 receptor binding
Species: Mus musculus
Database: Gene Ontology annotations
Description: Binding to an interleukin-23 receptor.
Identifier: GO:0045519
Parent terms: is a cytokine receptor binding
Aspect: molecular function
Evidence codes: IDA direct assay; IEA electronic annotation; IPI physical interaction; ISO sequence orthology

Genes annotated directly (2):
- Il23a (interleukin 23, alpha subunit p19): contributes to, IPI with Il12rb1 PMID:11114383; IEA; ISO
- Il12b (interleukin 12b): contributes to, IEA; ISO

Complexes and other annotated entities (1):
- Interleukin-23 complex: enables, IDA PMID:12023369
